Organism: Homo sapiens
Source: Human Reference Atlas ASCT+B tables
Organ: pancreas

Gene markers (1):
Mucin 2

Cell type: Pancreatic goblet cell, pancreas
Located in: Intercalated duct
